# PD228519

Organism: Homo sapiens
Source: Probes & Drugs

Targets (5):
- AMPC: biochemical pActivity 6.2
- HPGD (15-hydroxyprostaglandin dehydrogenase): biochemical pActivity 4.8
- NPC1 (NPC intracellular cholesterol transporter 1): biochemical pActivity 5.4
- RAB9A (RAB9A, member RAS oncogene family): biochemical pActivity 5.5
- SMN1 (survival of motor neuron 1, telomeric): biochemical pActivity 4.85
